Esr1 (estrogen receptor 1 (alpha))
Mus musculus, TransmiR v3, ChIP-seq

Level 1: binding at a predicted promoter (271):
mmu-let-7c-1, mmu-mir-101c, mmu-mir-10a, mmu-mir-12180, mmu-mir-12181, mmu-mir-12182, mmu-mir-12185, mmu-mir-12186, mmu-mir-12187, mmu-mir-12188, mmu-mir-12191, mmu-mir-12192, mmu-mir-12193, mmu-mir-12194, mmu-mir-12196, mmu-mir-12197, mmu-mir-12201, mmu-mir-12202, mmu-mir-12205, mmu-mir-12206, mmu-mir-1231, mmu-mir-125b-1, mmu-mir-125b-2, mmu-mir-127, mmu-mir-1271,
mmu-mir-129-1, mmu-mir-129-2, mmu-mir-130c, mmu-mir-132, mmu-mir-135b, mmu-mir-137, mmu-mir-138-2, mmu-mir-140, mmu-mir-146b, mmu-mir-150, mmu-mir-1668, mmu-mir-181c, mmu-mir-181d, mmu-mir-182, mmu-mir-183, mmu-mir-187, mmu-mir-1900, mmu-mir-1901, mmu-mir-1907, mmu-mir-192, mmu-mir-1932, mmu-mir-194-2, mmu-mir-1941, mmu-mir-1945, mmu-mir-1946b,
mmu-mir-1954, mmu-mir-1955, mmu-mir-195a, mmu-mir-1968, mmu-mir-1970b, mmu-mir-1970c, mmu-mir-203b, mmu-mir-204, mmu-mir-212, mmu-mir-2137, mmu-mir-2139, mmu-mir-216a, mmu-mir-216c, mmu-mir-217, mmu-mir-219a-1, mmu-mir-21c, mmu-mir-26a-1, mmu-mir-2861, mmu-mir-296, mmu-mir-297a-2, mmu-mir-297a-3, mmu-mir-297a-4, mmu-mir-297b, mmu-mir-297c, mmu-mir-298,
mmu-mir-29a, mmu-mir-29b-1, mmu-mir-3057, mmu-mir-3065, mmu-mir-3070-1, mmu-mir-3070-2, mmu-mir-3073b, mmu-mir-3074-1, mmu-mir-3074-2, mmu-mir-3075, mmu-mir-3083b, mmu-mir-3086, mmu-mir-3089, mmu-mir-3099, mmu-mir-3106, mmu-mir-330, mmu-mir-338, mmu-mir-342, mmu-mir-3473c, mmu-mir-34a, mmu-mir-3547, mmu-mir-365-2, mmu-mir-383, mmu-mir-3960, mmu-mir-3962,
mmu-mir-3965, mmu-mir-3966, mmu-mir-3968, mmu-mir-431, mmu-mir-433, mmu-mir-466a, mmu-mir-466b-1, mmu-mir-466b-2, mmu-mir-466b-3, mmu-mir-466b-4, mmu-mir-466b-5, mmu-mir-466b-6, mmu-mir-466b-7, mmu-mir-466b-8, mmu-mir-466c-1, mmu-mir-466c-2, mmu-mir-466c-3, mmu-mir-466d, mmu-mir-466e, mmu-mir-466f-1, mmu-mir-466f-2, mmu-mir-466f-3, mmu-mir-466g, mmu-mir-466h, mmu-mir-466l,
mmu-mir-466m, mmu-mir-466n, mmu-mir-466o, mmu-mir-466p, mmu-mir-466q, mmu-mir-467a-1, mmu-mir-467a-10, mmu-mir-467a-2, mmu-mir-467a-3, mmu-mir-467a-4, mmu-mir-467a-5, mmu-mir-467a-6, mmu-mir-467a-7, mmu-mir-467a-8, mmu-mir-467a-9, mmu-mir-467b, mmu-mir-467c, mmu-mir-467d, mmu-mir-467e, mmu-mir-484, mmu-mir-486a, mmu-mir-486b, mmu-mir-490, mmu-mir-497a, mmu-mir-497b,
mmu-mir-5098, mmu-mir-5100, mmu-mir-5103, mmu-mir-5104b, mmu-mir-5107, mmu-mir-5110, mmu-mir-5112, mmu-mir-5119, mmu-mir-5126, mmu-mir-5129, mmu-mir-5135, mmu-mir-5136, mmu-mir-5615-1, mmu-mir-5620, mmu-mir-5627, mmu-mir-592, mmu-mir-6236, mmu-mir-6241, mmu-mir-6344, mmu-mir-6346, mmu-mir-6347, mmu-mir-6349, mmu-mir-6367, mmu-mir-6369, mmu-mir-6376,
mmu-mir-6397, mmu-mir-6404, mmu-mir-6406, mmu-mir-6408, mmu-mir-6409, mmu-mir-6410, mmu-mir-6415, mmu-mir-6419, mmu-mir-6538, mmu-mir-6546, mmu-mir-669a-1, mmu-mir-669a-10, mmu-mir-669a-11, mmu-mir-669a-12, mmu-mir-669a-2, mmu-mir-669a-3, mmu-mir-669a-4, mmu-mir-669a-5, mmu-mir-669a-6, mmu-mir-669a-7, mmu-mir-669a-8, mmu-mir-669a-9, mmu-mir-669b, mmu-mir-669c, mmu-mir-669d,
mmu-mir-669d-2, mmu-mir-669e, mmu-mir-669f, mmu-mir-669g, mmu-mir-669h, mmu-mir-669i, mmu-mir-669j, mmu-mir-669k, mmu-mir-669l, mmu-mir-669m-1, mmu-mir-669m-2, mmu-mir-669o, mmu-mir-669p-1, mmu-mir-669p-2, mmu-mir-670, mmu-mir-676, mmu-mir-688, mmu-mir-6917, mmu-mir-6935, mmu-mir-6939, mmu-mir-6940, mmu-mir-6944, mmu-mir-695, mmu-mir-6973b, mmu-mir-6982,
mmu-mir-6996, mmu-mir-7004, mmu-mir-7005, mmu-mir-701, mmu-mir-7011, mmu-mir-7012, mmu-mir-7025, mmu-mir-7040, mmu-mir-7044, mmu-mir-7055, mmu-mir-7059, mmu-mir-7066, mmu-mir-7076, mmu-mir-7088, mmu-mir-711, mmu-mir-7117, mmu-mir-718, mmu-mir-7213, mmu-mir-7220, mmu-mir-7226, mmu-mir-7227, mmu-mir-7229, mmu-mir-7235, mmu-mir-7239, mmu-mir-7240,
mmu-mir-762, mmu-mir-7671, mmu-mir-7681, mmu-mir-7684, mmu-mir-7685, mmu-mir-7688, mmu-mir-7b, mmu-mir-802, mmu-mir-8091, mmu-mir-8095, mmu-mir-8099-1, mmu-mir-8099-2, mmu-mir-8105, mmu-mir-8109, mmu-mir-8111, mmu-mir-8120, mmu-mir-9-2, mmu-mir-9-3, mmu-mir-96, mmu-mir-9718, mmu-mir-99a

Level 2: binding at a promoter supported by high-throughput data (501):
mmu-mir-5113, mmu-mir-7033, mmu-mir-5106, mmu-mir-7238, mmu-mir-7116, mmu-mir-103-2, mmu-mir-706, mmu-mir-152, mmu-mir-1191a, mmu-mir-188, mmu-mir-5124a, mmu-mir-3473a, mmu-mir-7648, mmu-mir-6909, mmu-mir-7069, mmu-mir-7019, mmu-mir-149, mmu-mir-6903, mmu-mir-6977, mmu-mir-6972, mmu-mir-7032, mmu-mir-6964, mmu-mir-218-1, mmu-mir-3063, mmu-mir-7662,
mmu-mir-6387, mmu-mir-339, mmu-mir-7054, mmu-mir-7669, mmu-mir-7013, mmu-mir-6912, mmu-mir-7016, mmu-mir-3535, mmu-mir-6921, mmu-mir-6998, mmu-mir-7677, mmu-mir-3569, mmu-mir-491, mmu-mir-6391, mmu-mir-7a-1, mmu-mir-345, mmu-mir-214, mmu-mir-5122, mmu-mir-6394, mmu-mir-8093, mmu-mir-219c, mmu-mir-3101, mmu-mir-6997, mmu-mir-143, mmu-mir-301b,
mmu-mir-100, mmu-mir-6539, mmu-mir-568, mmu-mir-3104, mmu-mir-139, mmu-mir-1a-1, mmu-mir-6971, mmu-let-7f-1, mmu-mir-7029, mmu-mir-6937, mmu-mir-3473f, mmu-mir-708, mmu-mir-7652, mmu-mir-1903, mmu-mir-7687, mmu-mir-450a-2, mmu-mir-92a-1, mmu-mir-6399, mmu-mir-7658, mmu-mir-1893, mmu-mir-33, mmu-mir-423, mmu-mir-202, mmu-mir-7659, mmu-mir-8100,
mmu-mir-16-2, mmu-mir-7071, mmu-mir-3076, mmu-mir-8101, mmu-mir-6992, mmu-mir-6947, mmu-mir-6541, mmu-mir-3062, mmu-mir-3068, mmu-mir-1843b, mmu-mir-6988, mmu-mir-6959, mmu-let-7d, mmu-mir-7017, mmu-mir-8106, mmu-mir-3102, mmu-mir-6951, mmu-mir-199a-2, mmu-mir-425, mmu-mir-351, mmu-mir-6896, mmu-mir-5709, mmu-mir-5125, mmu-mir-872, mmu-mir-7015,
mmu-mir-3084-2, mmu-mir-7089, mmu-mir-5134, mmu-mir-9769, mmu-mir-3103, mmu-mir-7674, mmu-mir-1943, mmu-mir-7027, mmu-mir-1192, mmu-mir-5046, mmu-mir-7092, mmu-mir-7008, mmu-mir-6540, mmu-mir-7052, mmu-mir-3113, mmu-let-7a-1, mmu-mir-7672, mmu-mir-1291, mmu-mir-3109, mmu-mir-199a-1, mmu-mir-3091, mmu-mir-301a, mmu-let-7c-2, mmu-mir-1898, mmu-mir-7049,
mmu-mir-6955, mmu-mir-210, mmu-mir-7115, mmu-mir-7046, mmu-mir-8108, mmu-mir-677, mmu-mir-7023, mmu-mir-6932, mmu-mir-6918, mmu-mir-27b, mmu-mir-3081, mmu-mir-1929, mmu-mir-203, mmu-mir-3098, mmu-mir-7026, mmu-mir-6993, mmu-mir-193b, mmu-mir-3064, mmu-mir-761, mmu-mir-6938, mmu-mir-1967, mmu-mir-148a, mmu-mir-7081, mmu-mir-7119, mmu-mir-6934,
mmu-mir-7051, mmu-mir-3473e, mmu-mir-5123, mmu-mir-6901, mmu-mir-450b, mmu-mir-5114, mmu-mir-6914, mmu-mir-196b, mmu-mir-6990, mmu-mir-6907, mmu-mir-3105, mmu-mir-7657, mmu-mir-22, mmu-mir-30c-1, mmu-mir-1895, mmu-mir-719, mmu-mir-763, mmu-mir-122, mmu-mir-671, mmu-mir-5622, mmu-mir-6898, mmu-mir-5623, mmu-mir-7009, mmu-mir-25, mmu-mir-7082,
mmu-mir-5615-2, mmu-mir-7236, mmu-mir-8118, mmu-mir-6999, mmu-mir-5624, mmu-mir-3108, mmu-mir-199b, mmu-mir-7686, mmu-mir-6920, mmu-mir-19a, mmu-mir-1981, mmu-mir-3087, mmu-mir-7061, mmu-mir-6946, mmu-mir-7675, mmu-mir-7063, mmu-mir-3618, mmu-mir-5619, mmu-mir-7660, mmu-mir-362, mmu-mir-3069, mmu-mir-692-1, mmu-mir-5621, mmu-mir-7655, mmu-mir-6967-2,
mmu-mir-6967-1, mmu-mir-7065, mmu-mir-7064, mmu-mir-7212, mmu-mir-1902, mmu-mir-7661, mmu-mir-7083, mmu-mir-7087, mmu-mir-7074, mmu-mir-5625, mmu-mir-693, mmu-mir-16-1, mmu-mir-6769b, mmu-mir-6995, mmu-mir-7650, mmu-mir-6956, mmu-mir-6960, mmu-mir-615, mmu-mir-744, mmu-mir-7224, mmu-mir-7001, mmu-mir-3084-1, mmu-mir-92b, mmu-mir-678, mmu-let-7e,
mmu-mir-7024, mmu-mir-7053, mmu-mir-21a, mmu-mir-6904, mmu-mir-30c-2, mmu-mir-5618, mmu-let-7f-2, mmu-mir-7036a, mmu-mir-32, mmu-mir-1894, mmu-mir-15b, mmu-mir-6359, mmu-mir-7077, mmu-mir-6911, mmu-mir-30a, mmu-mir-7070, mmu-mir-6986, mmu-mir-7060, mmu-mir-6910, mmu-mir-5128, mmu-mir-6930, mmu-mir-503, mmu-mir-7020, mmu-mir-15a, mmu-mir-5121,
mmu-mir-421, mmu-mir-1958, mmu-mir-6948, mmu-mir-350, mmu-mir-103-1, mmu-mir-155, mmu-mir-6966, mmu-mir-546, mmu-mir-3060, mmu-mir-6943, mmu-mir-98, mmu-mir-6968, mmu-mir-7666, mmu-mir-7075, mmu-mir-8094, mmu-mir-6916, mmu-mir-19b-1, mmu-mir-3077, mmu-mir-7031, mmu-mir-3112, mmu-mir-6374, mmu-mir-5101, mmu-mir-326, mmu-mir-709, mmu-mir-542,
mmu-mir-1942, mmu-mir-6345, mmu-mir-760, mmu-mir-1966, mmu-mir-707, mmu-mir-101a, mmu-mir-6335, mmu-mir-8097, mmu-mir-8102, mmu-mir-340, mmu-mir-7682, mmu-mir-7079, mmu-mir-7653, mmu-mir-101b, mmu-mir-3061, mmu-mir-7018, mmu-mir-8092, mmu-mir-7237, mmu-mir-7057, mmu-mir-1936, mmu-mir-7673, mmu-mir-6978, mmu-mir-28a, mmu-mir-99b, mmu-mir-1957a,
mmu-mir-1938, mmu-mir-5133, mmu-mir-6987, mmu-mir-1962, mmu-mir-374b, mmu-mir-8107, mmu-mir-6915, mmu-mir-1933, mmu-mir-7663, mmu-mir-1b, mmu-mir-6945, mmu-mir-6962, mmu-mir-3082, mmu-mir-324, mmu-mir-7068, mmu-mir-7646, mmu-mir-3067, mmu-mir-186, mmu-mir-7006, mmu-mir-700, mmu-mir-6952, mmu-let-7i, mmu-mir-6970, mmu-mir-107, mmu-mir-7002,
mmu-mir-3058, mmu-mir-5616, mmu-mir-6418, mmu-mir-30e, mmu-mir-505, mmu-mir-3154, mmu-mir-7073, mmu-mir-331, mmu-mir-6902, mmu-mir-26b, mmu-mir-6954, mmu-mir-532, mmu-mir-3971, mmu-mir-705, mmu-mir-7225, mmu-mir-8112, mmu-mir-6908, mmu-mir-207, mmu-mir-7118, mmu-mir-1960, mmu-mir-6965, mmu-mir-7067, mmu-mir-704, mmu-mir-219b, mmu-mir-1949,
mmu-mir-29c, mmu-mir-6353, mmu-mir-6516, mmu-mir-7084, mmu-mir-191, mmu-mir-8098, mmu-mir-6976, mmu-mir-6392, mmu-mir-7078, mmu-mir-6400, mmu-mir-1839, mmu-mir-148b, mmu-mir-6899, mmu-mir-3474, mmu-mir-7091, mmu-mir-7038, mmu-mir-5132, mmu-mir-1948, mmu-mir-6926, mmu-mir-133a-2, mmu-mir-365-1, mmu-mir-6922, mmu-mir-7651, mmu-mir-8115, mmu-mir-6905,
mmu-mir-29b-2, mmu-mir-208b, mmu-mir-3094, mmu-mir-7021, mmu-mir-6936, mmu-mir-501, mmu-mir-6958, mmu-mir-145a, mmu-mir-7665, mmu-mir-6913, mmu-mir-7090, mmu-mir-7003, mmu-mir-128-1, mmu-mir-7000, mmu-mir-1247, mmu-mir-322, mmu-mir-6931, mmu-let-7g, mmu-mir-686, mmu-mir-185, mmu-mir-1956, mmu-mir-574, mmu-mir-17, mmu-mir-7039, mmu-mir-6919,
mmu-mir-6979, mmu-mir-7050, mmu-mir-6897, mmu-mir-1249, mmu-mir-26a-2, mmu-mir-7034, mmu-mir-877, mmu-mir-130a, mmu-mir-23b, mmu-mir-7028, mmu-mir-7030, mmu-mir-343, mmu-mir-7219, mmu-mir-7670, mmu-mir-7654, mmu-mir-698, mmu-mir-7037, mmu-mir-6942, mmu-mir-455, mmu-mir-7578, mmu-mir-3095, mmu-mir-664, mmu-mir-6900, mmu-mir-193a, mmu-let-7b,
mmu-mir-27a, mmu-mir-6928, mmu-mir-6403, mmu-mir-6925, mmu-mir-3088, mmu-mir-1927, mmu-mir-3620, mmu-mir-93, mmu-mir-1306, mmu-mir-6407, mmu-mir-30d, mmu-mir-7664, mmu-mir-6963, mmu-mir-3092, mmu-mir-23a, mmu-mir-7035, mmu-mir-5710, mmu-mir-691, mmu-mir-1951, mmu-mir-702, mmu-mir-130b, mmu-mir-7647, mmu-mir-335, mmu-mir-3066, mmu-mir-3100,
mmu-mir-1950, mmu-mir-450a-1, mmu-mir-5130, mmu-mir-7036b, mmu-mir-218-2, mmu-mir-7022, mmu-mir-24-1, mmu-mir-7041, mmu-mir-1190, mmu-mir-1931, mmu-mir-6371, mmu-mir-3967, mmu-mir-151, mmu-mir-652, mmu-mir-687, mmu-mir-6994, mmu-mir-6984, mmu-mir-697, mmu-mir-721, mmu-mir-1930, mmu-mir-3473d, mmu-mir-320, mmu-mir-106b, mmu-mir-5104, mmu-mir-1934,
mmu-mir-378a, mmu-mir-18a, mmu-mir-7085, mmu-mir-6929, mmu-mir-1947, mmu-mir-7678, mmu-mir-125a, mmu-mir-1892, mmu-mir-7042, mmu-mir-31, mmu-mir-8114, mmu-mir-6933, mmu-mir-3097, mmu-let-7a-2, mmu-mir-3473g, mmu-mir-6975, mmu-mir-500, mmu-mir-5116, mmu-mir-1843a, mmu-mir-20a, mmu-mir-5131, mmu-mir-1896, mmu-mir-6991, mmu-mir-24-2, mmu-mir-3572,
mmu-mir-1982
